manganese ion transmembrane transport
Pseudomonas aeruginosa PAO1, Gene Ontology annotations

A process in which a manganese ion is transported from one side of a membrane to the other by means of some agent such as a transporter or pore.

Identifier: GO:0071421
Synonyms: manganese ion membrane transport; transmembrane manganese transport
Parent terms: is a manganese ion transport; is a monoatomic cation transmembrane transport
Child terms with annotated genes: manganese ion export across plasma membrane (1)
Aspect: biological process
Evidence codes: IEA electronic annotation

Genes annotated directly (3):
- PA0809 (divalent metal cation transporter MntH): involved in, IEA
- PA2910 (manganese efflux pump MntP): involved in, IEA
- PA3851 (hypothetical protein): involved in, IEA
